GO term: regulation of actin cytoskeleton organization
Species: Bos taurus
Database: Gene Ontology annotations
Description: Any process that modulates the frequency, rate or extent of the formation, arrangement of constituent parts, or disassembly of cytoskeletal structures comprising actin filaments and their associated proteins.
Identifier: GO:0032956
Synonyms: regulation of actin cytoskeleton organisation
Parent terms: is a regulation of actin filament-based process; is a regulation of cytoskeleton organization
Regulates: regulates actin cytoskeleton organization
Child terms with annotated genes: regulation of actin filament length (96); regulation of actomyosin structure organization (47); regulation of actin filament organization (151)
Aspect: biological process
Evidence codes: IBA biological aspect of ancestor; IEA electronic annotation; ISS sequence or structural similarity

Genes annotated directly (10):
- HRG (histidine rich glycoprotein): involved in, IEA; ISS
- ARHGEF15 (Rho guanine nucleotide exchange factor 15): involved in, IBA; IEA
- MLST8 (MTOR associated protein, LST8 homolog): involved in, IEA; IBA
- RHOD (ras homolog family member D): involved in, IBA; IEA
- BAIAP2 (BAR/IMD domain containing adaptor protein 2): involved in, IEA; ISS
- RHOA (ras homolog family member A): involved in, IBA; IEA
- ROCK2 (Rho associated coiled-coil containing protein kinase 2): involved in, IEA; IBA
- CDK10 (cyclin dependent kinase 10): involved in, IEA; ISS
- ROCK1 (Rho associated coiled-coil containing protein kinase 1): involved in, IBA; IEA; ISS
- DMTN (dematin actin binding protein): involved in, ISS; IEA

Genes annotated directly: involved in, IEA (30):
- CORO1A (coronin 1A)
- F11R (F11 receptor)
- MTOR (mechanistic target of rapamycin kinase)
- BST1 (bone marrow stromal cell antigen 1)
- ABL1 (ABL proto-oncogene 1, non-receptor tyrosine kinase)
- TESK1 (testis associated actin remodelling kinase 1)
- BAIAP2L1 (BAR/IMD domain containing adaptor protein 2 like 1)
- DIXDC1 (DIX domain containing 1)
- EFNA5 (ephrin A5)
- IQGAP2 (IQ motif containing GTPase activating protein 2)
- PTK2B (protein tyrosine kinase 2 beta)
- PDGFRB (platelet derived growth factor receptor beta)
- ARHGAP18 (Rho GTPase activating protein 18)
- TAOK2 (TAO kinase 2)
- EPHA3 (EPH receptor A3)
- IQGAP1 (IQ motif containing GTPase activating protein 1)
- CSF1R (colony stimulating factor 1 receptor)
- TWF2 (twinfilin actin binding protein 2)
- TRPM2 (transient receptor potential cation channel subfamily M member 2)
- HCK (HCK proto-oncogene, Src family tyrosine kinase)
- PRKCD (protein kinase C delta)
- GPM6B (glycoprotein M6B)
- PEAK3 (PEAK family member 3)
- CDK5R1 (cyclin dependent kinase 5 regulatory subunit 1)
- ARHGAP35 (Rho GTPase activating protein 35)
- HRAS (HRas proto-oncogene, GTPase)
- PRKCE (protein kinase C epsilon)
- ODAM (odontogenic, ameloblast associated)
- SH3BP1 (SH3 domain binding protein 1)
- CCDC88A (coiled-coil domain containing 88A)

Genes annotated directly: involved in, IBA (15):
- ARHGEF5 (Rho guanine nucleotide exchange factor 5)
- PAK3 (p21 (RAC1) activated kinase 3)
- RHOBTB1 (Rho related BTB domain containing 1)
- RAC2 (Rac family small GTPase 2)
- PAK1 (p21 (RAC1) activated kinase 1)
- RHOC (ras homolog family member C)
- RAC1 (Rac family small GTPase 1)
- RHOF (ras homolog family member F, filopodia associated)
- SIGLEC15 (sialic acid binding Ig like lectin 15)
- RND1 (Rho family GTPase 1)
- RHOBTB2 (Rho-related BTB domain containing 2)
- RND2 (Rho family GTPase 2)
- ARHGEF19 (Rho guanine nucleotide exchange factor 19)
- ARAP3 (ArfGAP with RhoGAP domain, ankyrin repeat and PH domain 3)
- NAA20 (N-alpha-acetyltransferase 20, NatB catalytic subunit)

Further genes annotated to more specific terms (140):
ABITRAM ACTG1 ACTN2 ADD2 ADD3 ALOX15 AP1AR APOA1 ARF1 ARF6 ARFGEF1 ARFIP1 ARFIP2 ARHGEF10 ARHGEF10L ARHGEF18 ARPC5 ARPC5L ARPIN ASAP3 AVIL BAIAP2L2 BMP10 CAPG CAPZA1
CAPZA2 CAPZA3 CAPZB CARMIL3 CAV3 CCL11 CCL26 CDC42EP1 CDC42EP2 CDC42EP4 CDC42EP5 CFL2 CGNL1 CORO1B COTL1 CRACD CSF3 CYFIP1 CYFIP2 CYRIA CYRIB DBNL DLC1 DNAI3 DSTN
E1BHJ0 ECT2 EDN1 EPHA1 EPS8 EVL F2RL1 FCHSD2 FER FHOD1 GBA2 GMFB GMFG GSN HAX1 HCLS1 HIP1R INPP5K ITGB1BP1 KANK1 KANK2 KANK3 KANK4 LATS1 LIMA1
LIMK1 LMOD1 LMOD2 LMOD3 LPAR1 MTPN MYO3A MYO3B MYOC NCK1 NCKAP1 NCKAP1L NF2 NRP1 PAK2 PDXP PFN1 PFN2 PFN3 PHLDB2 PICK1 PIK3CA PLEK PLEKHG2 PLEKHH2
PPM1E PPM1F PROX1 PYCARD RAB40B RASA1 RHPN2 S100A10 SCIN SERPINF2 SFRP1 SORBS3 SPTB SPTBN1 SPTBN2 SPTBN4 SSH1 SSH2 SSH3 SVIL SWAP70 SYNPO SYNPO2L TMOD1 TMOD2
TMOD3 TMOD4 TMSB4 TWF1 VASP VIL1 VILL WAS WASF1 WASF2 WASF3 WDR1 WHAMM WNT4 XIRP2
